Mast cell, Oviduct
Homo sapiens, CellMarker 2.0

Cell Ontology: CL:0000097
Papers: Single-cell transcriptomics identifies gene expression networks driving differentiation and tumorigenesis in the human fallopian tube. Cell reports 2021 (PMID 33852846)
Tissue: Oviduct
Condition: normal

Marker genes (1):
- TPSB2 (tryptase beta 2): experiment (PMID 33852846)
